# OBSOLETE: Alpha-1-antichymotrypsin deficiency ORPHA:93594

Organism: Homo sapiens
Source: Enrichr library Orphanet Augmented 2021
Set type: genes associated with a disease
Resource: http://www.orphadata.org/

Genes (101):
RBP4, MTUS1, FAM114A1, PLEKHA6, BGN, HTRA1, COL16A1, PLSCR4, SYT7, ACOX2, SERPINA3, NTN4, HSPB8, ERBB3, C1R, SAA1, FLRT3, AZGP1, PLPP3, YAP1, NPAS2, AKR1C2, SERPINA4, PARVA, DENND2B,
PPP1R3C, TNS2, TIMP3, EPS8, CLDN1, PTPN21, PLXNB1, OSMR, PCDHB4, APOD, C4B, ARHGEF37, NR2F2, DEPP1, MAOA, CP, ATP1B1, COBL, CRYAB, C1S, C11orf52, RNF128, TF, SELENOP, EGFR,
KIAA1217, MYH14, SEMA3B, WWTR1, S100A16, PON3, C4A, TM4SF1, CFI, AMOTL2, C6, CPE, SLC7A2, BBOX1, ERRFI1, TTR, SDC4, IGFBP5, TCIM, EPAS1, EFNA1, SYBU, PRICKLE2, ANGPTL4, FGG,
GAREM1, VWA1, SLC44A3, SOWAHB, ANO1, DAB2IP, CFB, AGT, SOD3, C3, SOX9, MGP, SH3D19, SERPINA5, CADPS2, NFIB, SAA4, AZGP1P1, CX3CL1, SPARCL1, EPB41L4B, CAMK2N1, GJB1, AOX1, MAOB,
LURAP1L
